r9 alar plate
Mus musculus, Enrichr library Allen Brain Atlas

Set type: genes expressed above or below the brain average in a brain structure
Resource: http://www.brain-map.org/

Up-regulated or higher (301):
2510039O18Rik A2m A4galt Aanat Aass Abcc9 Adam32 Adam9 Adamdec1 Adamts5 Adcy10 Adgrf1 Ak8 Aldh1a2 Alms1 Angptl2 Angptl6 Ankrd60 Aqp9 Armcx5 Arpc1b Arsi Asb2 Asb6 Aspg
Tat Atic B3galt5 Bcl7b Bhmt2 C11ORF70 C11ORF73 C16ORF54 C16ORF58 C1ORF53 C5ORF47 C7ORF31 C9ORF173 Ca13 Capn1 Catsper2 Ccdc68 Cd22 Cd46 Cdh3 Cdkl4 Cdkn2aip Cdx2 Cenpl Chrnb1
Chrne Chrng Cited1 Clcnka Cln8 Cpt1a Cpvl Cr1l Crlf2 CST9L Cyp26b1 Cyp2r1 Dcaf15 Dennd2c Dipk1a Dmrt3 Dnai2 Dnajb7 Dnmt3a Dok4 Dusp28 Dynlt2b E4f1 Eaf1 Ebf1
Eci2 Engase Entpd3 Etv3 F11 F2rl2 Fam169a Fbln7 Fbxo24 Fnta Gabra2 Gal Galnt12 Gas2 Gen1 Gfus Ggn Ghrh Ghsr Glyat Gne Gp2 Gpr108 Gpr157 Gpx5
Gsc H3c8 Hars1 Hibch Higd1a Hjv Hmgcll1 Hmx1 Hoxa2 Hoxa4 Hoxb2 Hoxb3 Hoxb5 Hoxb6 Hoxc4 Hoxc6 Ikzf1 Ikzf4 Il12rb1 Il15ra Il17f Il21 Il21r Impdh1 Ing1
Ing5 Itgax Itgb1bp2 Kat2b Kazald1 Kbtbd3 Kcna5 Kcna7 Kcnip1 Kcnj14 Kdm5d KIAA1919 Mpp1 Klf1 Klhl21 Krt81 Lcn10 Lig1 Lipe Lipt2 Lmo2 LOC101928991 Lrrc34 Lrriq4 Lsm1
Lsp1 Ly75 Lyzl6 Mat1a Mc4r Mgam Cblif Mlxipl Mmrn2 Mos Morc4 Mpz Mrap2 Mrpl10 Mrpl19 Myb Nat9 Nfam1 Nfatc2ip Nrf1 Nfe2l2 Nkiras2 Nmral1 Nmu Nod1
Nod2 Myc Npff Nt5dc1 Nynrin Olig3 Olr1 Or51i2 Osgepl1 P2rx3 Palb2 Pam16 Paqr3 Pax7 Pax8 Pcdhb2 Pdlim2 Pfkfb1 Phkg1 Phox2b Pigt Pigx Pigz Pik3cg Pkd1l3
Pknox1 Pla2g12a Plcd4 Plin4 Pnck Pnpla6 Polm Pphln1 Prkd1 Prrx2 Ptgfr Ptpn18 Ptpn7 Rab32 Rab38 Rarres1 Rgs10 Rgsl1 Rhof Rilp Rin2 Rnaseh2a Rnf168 Rtp1 Sall3
Samd4 Sart1 Scarb1 Sdr16c5 Sema4a Sema5b SERPINA3 Sfmbt2 Sh2d4a Sh3tc1 Sit1 Slc11a2 Slc18a3 Slc22a8 Slc27a2 Slc34a1 Slc40a1 Slc4a8 Slc5a6 Slc6a16 Slco1c1 Spata9 Spint4 Spz1 Srprb
St8sia4 Stil Szt2 Taar9 Taf13 Tagln2 Tas1r3 Tbc1d5 Tbx15 Tbx20 Tbx21 Tc2n Timm17a Tlr5 Tlr7 Tm2d1 Tmed6 Tmem171 Tmprss5 Tnni1 Tprkb Troap Tsc22d4 Ttc34 Txlng
Tyms Ubtd1 Ubxn7 Unc93a Vars2 Vrtn Vsx2 Wdr81 Wee2 Wif1 Wnt1 Wnt10b Wnt2b Wt1 Xkr9 Xpnpep2 Zbtb7c Zfp24 Zfp511 Zfp654 Zkscan2 Zmat1 ZNF502 ZNF519 ZNF559-ZNF177
Zup1

Down-regulated or lower (300):
Elfn2, Apba3, Tspyl1, Tef, Fam110a, Inha, Fam20b, Ncoa3, Psmd3, Ptges2, Cort, Zfp207, Cnot6l, Spcs1, Nagpa, Arid3b, 1700024G13Rik, Trpt1, Btbd6, Tmed7, Ahsa1, Hcfc2, Grn, Ect2, C19ORF45,
Med29, Dync1li1, SERPINA1, Pcbp4, Rpl11, Nedd8, ZNF236, Zfand6, Cnpy4, Pkm, Atp6v0d1, Herc1, Mttp, Pnoc, Arfgap3, Pafah1b2, Rps3, Selenom, Mettl8, Lactb2, Chac2, Matn4, Pomgnt1, Ube2h, Tm4sf5,
Epcam, Setx, Stk16, Mrps16, Atp6v1f, Arcn1, Eif3m, Ccnj, Suz12, Hnrnpk, Brox, Ccdc28a, Sys1, Ergic1, Cbx7, Flad1, Prr12, Eef1b2, Ube2a, Lrrn3, Flcn, Deaf1, Rpl13, Senp2, Hook2,
Rab24, Rhbdl1, Sh3rf2, Ehhadh, Atad1, Bbs9, C7ORF43, Derl1, Atg13, St3gal4, Tdrkh, Cdc23, Rin1, Gamt, Zfp280d, Kdm5b, Vps52, St18, Cog2, Commd3, Tusc3, Sar1a, Dnajc10, Mlycd, Pa2g4,
Bank1, Syngr1, Acad10, Mrps31, Katnal1, Dcaf13, Trit1, Spats2, Tmeff2, Ttc5, Tmem183a, Lancl3, Cilk1, Cybb, Chd3, Banp, Pxdn, Vti1b, Ptprn2, Unc79, Ndufs4, Api5, Gpr50, Armcx2, Calhm2,
Ndel1, KIAA1324, Lsm5, Hdac7, Ap3m2, Gast, Usp4, C17ORF85, Atxn7l1, Mdfi, Ca4, Slc39a10, Vps26a, C6ORF62, Cfb, Adipoq, Fcgr2b, Slc38a10, Dcaf1, Pex3, Pdzd4, Kmt5b, Snrnp70, Prkrip1, Pprc1,
Mtif2, Nlgn3, Gramd1a, Anapc4, Tmem132a, Rnase13, Lin37, Mical2, Lbh, Blk, Il4, Pmm2, Erp44, C12ORF10, Sntg2, Nudc, Mprip, Aldh3a2, Hook1, Apip, Eps8l2, Tmco6, Rpl22, Lrrc8d, Gapvd1,
Tbc1d13, Trafd1, Haus5, Fermt1, Slc25a42, Upb1, Man1a2, Tsnax, Mau2, Edc4, Mast3, Med27, Tmem200a, Clp1, Gal3st1, Tubgcp5, Cdk17, Rarg, Mis12, Dnajc4, Rad54l, Npepps, Exosc7, Exosc10, Sulf2,
Ift38, Pik3ip1, Tmbim6, Nectin2, Tagap, Dhx30, Ddb2, Bbs4, Pten, Epm2aip1, Fkbp1a, Alg8, Vmac, Hbs1l, Aup1, Rnasek, Rps21, Dgkg, Eef1g, Xpc, Samd5, Gjb4, Ubp1, Unkl, Pank1,
Msl1, Rtl6, Setd4, Tbl1xr1, Cby1, Chaf1b, Fermt2, Cyc1, Senp6, Oaf, Cdc42ep2, Csnk1e, Alas1, Pigyl, P4ha1, Wdr48, Nme7, Dolpp1, Rnf180, Macroh2a1, Wdr26, Tbc1d8, Fbxl12, Spred1, Dhx8,
Nucks1, Madd, Galt, Mcrip1, Pnma2, Sap30bp, Agr3, Sdhc, R3hdm2, ZNF644, Gabra1, Ppp4r4, Park7, Hsd17b10, Prokr1, Sox18, Dcaf12, Selenow, Eif5a, Myl6b, Wdr5, Enox1, Ivns1abp, Rfwd3, Isca1,
Comt, Llgl2, Ctsa, Egfl7, Slc16a13, Zbtb8b, Tpst1, C2ORF72, Efcab5, St6gal2, Gps1, Mrps27, Ssr3, Dvl1, Rac1, Ctns, Esco1, Shmt1, Bzw1, CYP3A5, Sidt2, Tubgcp3, Nck2, Stat6, Lect2
